Organism: Xenopus laevis
Source: Alliance of Genome Resources disease annotations
Evidence codes: IEA electronic annotation

Associated genes (16):
- erbb2.S (erb-b2 receptor tyrosine kinase 2 S homeolog): marker via orthology, IEA based on ERBB2 (Hsa)
- ctnnb1.S (catenin beta 1 S homeolog): marker via orthology, IEA based on CTNNB1 (Hsa)
- ccnd1.S (cyclin D1 S homeolog): implicated via orthology, IEA based on CCND1 (Hsa)
- faslg.L (Fas ligand L homeolog): marker via orthology, IEA based on FASLG (Hsa)
- ctnnb1.L (catenin beta 1 L homeolog): marker via orthology, IEA based on CTNNB1 (Hsa)
- erbb2.L (erb-b2 receptor tyrosine kinase 2 L homeolog): marker via orthology, IEA based on ERBB2 (Hsa)
- ctnna1.L (catenin alpha 1 L homeolog): marker via orthology, IEA based on CTNNA1 (Hsa)
- ccnd2.S (cyclin D2 S homeolog): implicated via orthology, IEA based on CCND2 (Hsa)
- cdh1.S (cadherin 1, type 1 S homeolog): marker via orthology, IEA based on CDH1 (Hsa)
- ccnd2.L (cyclin D2 L homeolog): implicated via orthology, IEA based on CCND2 (Hsa)
- ccnd1.L (cyclin D1 L homeolog): implicated via orthology, IEA based on CCND1 (Hsa)
- cdh1.L (cadherin 1, type 1 L homeolog): marker via orthology, IEA based on CDH1 (Hsa)
- cd44.S (CD44 molecule (IN blood group) S homeolog): implicated via orthology, IEA based on CD44 (Hsa)
- faslg.S (Fas ligand S homeolog): marker via orthology, IEA based on FASLG (Hsa)
- ctnna1.S (catenin alpha 1 S homeolog): marker via orthology, IEA based on CTNNA1 (Hsa)
- cd44.L (CD44 molecule (IN blood group) L homeolog): implicated via orthology, IEA based on CD44 (Hsa)

Disease: invasive lobular carcinoma
A breast lobular carcinoma that is characterized by infiltration into the tissue of the breast outside of the lobule where it originated.
Identifier: DOID:3457
Synonyms: infiltrating lobular carcinoma; invasive lobular breast carcinoma
Parent terms: is a breast lobular carcinoma
